microRNA set: GNPTAB
Species: Homo sapiens
Database: miEAA, NPInter mature

microRNAs (1):
- hsa-miR-615-3p
